Organism: Mus musculus
Source: MSigDB 2026.2.Mm, GO biological process

Members (179):
Aco1, Ago1, Ago2, Ago3, Ago4, Ajuba, Akt1, Akt1s1, Alkbh3, Ang, Ang2, Ang4, Ang5, Ang6, Atxn3, Bank1, Bc1, Btg2, Calr, Caprin1, Celf1, Cirbp, Cnot1, Cnot10, Cpeb1,
Cpeb2, Cpeb3, Cpeb4, Cyfip1, Dap, Dapk1, Dapk3, Dapl1, Ddx3x, Ddx6, Depdc5, Dhfr, Dhx36, Dnajc3, Eif2ak2, Eif2ak3, Eif2ak4, Eif2s1, Eif4a3, Eif4a3l1, Eif4a3l2, Eif4e, Eif4e2, Eif4ebp1, Eif4ebp2,
Eif4ebp3, Eif4enif1, Eif4g1, Eif6, Enc1, Epha4, Eprs1, Fmr1, Fxr1, Gapdh, Gapdhrt, Gapdhrt2, Gigyf1, Gigyf2, Gpr155, Grb7, Gzmb, Gzmc, Habp4, Helz, Hhex, Htatip2, Ifrd2, Igf2bp1, Igf2bp2,
Igfbp5, Ilf3, Inpp5e, Ireb2, Lamtor1, Larp1, Limd1, Lin28a, Lsm14a, Malsu1, Map3k20, Mir1247, Mir125a, Mir135a-1, Mir143, Mir186, Mir1a-1, Mir3960, Mir448, Mir7116, Mir7b, Mir875, Mir9-1, Mirlet7b, Mirlet7g,
Mrpl13, Mtor, Mvk, Nanos1, Nanos2, Nanos3, Ncl, Nmnat2, Nprl2, Ogt, Otud6b, Paip2, Paip2b, Parp16, Patl1, Patl2, Pcif1, Plxnb2, Pml, Prg3, Prkaa1, Prkaa2, Prkca, Prkch, Prmt1,
Pura, Purb, Pus7, Qki, Rack1, Rara, Rbm24, Rbm4, Rgn, Rgs2, Rheb, Rida, Rnf139, Rnf152, Rnh1, Rpl13a, Rps3, Rptor, Rraga, Rragc, Samd4, Samd4b, Samtor, Scrib, Serbp1,
Sesn2, Shfl, Shmt1, Srp9, Syncrip, Tia1, Tnrc6a, Tnrc6b, Tob1, Tpr, Trim71, Tsc2, Tyms, Unk, Usp4, Wdr24, Wt1, Wtip, Xrn1, Ybx1, Ybx2, Ywhag, Zar1, Zar1l, Zfp36,
Zfp36l1, Zfp36l2, Zfp36l3, Zfp598

Set: GOBP_NEGATIVE_REGULATION_OF_TRANSLATION
negative regulation of translation
Exact source: GO:0017148
